Organism: Caenorhabditis elegans
Source: Gene Ontology annotations
Aspect: molecular function
Evidence codes: IBA biological aspect of ancestor; IDA direct assay

Genes annotated directly (4):
- nac-1 (Sodium-dependent low-affinity dicarboxylate transporter 1): enables, IBA
- nac-2 (Sodium-dependent high-affinity dicarboxylate transporter 2): enables, IDA PMID:14678010; IDA PMID:25617245; IBA
- nac-3 (Sodium-dependent high-affinity dicarboxylate transporter 3): enables, IBA
- B0285.6 (putative transporter B0285.6): enables, IBA

Further genes annotated to more specific terms (2):
K11H3.3, Y37B11A.3

GO term: citrate transmembrane transporter activity
Enables the transfer of citrate, 2-hydroxy-1,2,3-propanetricarboxylate, from one side of a membrane to the other.
Identifier: GO:0015137
Parent terms: is a tricarboxylic acid transmembrane transporter activity
Child terms with annotated genes: citrate secondary active transmembrane transporter activity (2)
